Compound: GNF-PF-2755
Species: Homo sapiens
Database: DGIdb

Targets (6):
- BAZ2B (bromodomain adjacent to zinc finger domain 2B): DTC
- EHMT2 (euchromatic histone lysine methyltransferase 2): DTC
- GLS (glutaminase): DTC
- KDM4A (lysine demethylase 4A): DTC
- KDM4E (lysine demethylase 4E): DTC
- MAPT (microtubule associated protein tau): DTC
